# Cranioectodermal Dysplasia

Organism: Homo sapiens
Source: Comparative Toxicogenomics Database

Marker or mechanism genes (4):
- IFT122 (intraflagellar transport 122): OMIM 218330
- IFT43 (intraflagellar transport 43): OMIM 614099
- WDR19 (WD repeat domain 19): OMIM 614378
- WDR35 (WD repeat domain 35): OMIM 613610

Identifier: MESH:C562966
